# [acyl-carrier-protein] S-malonyltransferase activity

Organism: Rattus norvegicus
Source: Gene Ontology annotations
Aspect: molecular function
Evidence codes: IBA biological aspect of ancestor; IEA electronic annotation; IMP mutant phenotype; ISO sequence orthology

Catalysis of the reaction: malonyl-CoA + [acyl-carrier protein] = CoA + malonyl-[acyl-carrier protein].

Genes annotated directly (2):
- Fasn (fatty acid synthase): enables, IMP PMID:8940200; IEA
- Mcat (malonyl-CoA-acyl carrier protein transacylase): enables, IEA; IBA; ISO

Identifier: GO:0004314
Synonyms: [acyl-carrier protein] S-malonyltransferase activity; ACP S-malonyltransferase activity
Parent terms: is a S-malonyltransferase activity
